Organism: Homo sapiens
Source: Harmonizome dataset DisGeNET Gene-Phenotype Associations
Set type: phenotype
Association: gene-phenotype associations curated from genetic association studies
Measurement: genetic association by data aggregation from genome-wide association and other genetic association studies

Genes (12):
ACADL, CLIC2, CRELD1, GATA4, GATA6, LMNA, NR2F2, NUP155, SCN3B, SCN5A, TNNI3K, TTN

Gene set: Atrial Flutter
A type of atrial arrhythmia characterized by atrial rates of between 240 and 400 beats per minute and some degree of atrioventricular node conduction block. Typically, the ventricular rate is half the atrial rate. In the EKG; atrial flutter waves are observed as sawtooth-like atrial activity. Pathophysiologically, atrial flutter is a form of atrial reentry in which there is a premature electrical impulse creates a self-propagating circuit. (Human Phenotype Ontology, HP_0004749)
Link: https://www.disgenet.org/browser/0/1/0/C0004239
